WNK1
Homo sapiens, miEAA, NPInter precursor

microRNAs (9):
hsa-mir-320a, hsa-mir-24-1, hsa-mir-107, hsa-mir-181c, hsa-mir-148a, hsa-mir-181d, hsa-mir-194-2, hsa-mir-98, hsa-mir-196a-2
